Organism: Mus musculus
Source: Alliance of Genome Resources disease annotations
Evidence codes: IEA electronic annotation

Associated genes (1):
- Dnajb11 (DnaJ heat shock protein family (Hsp40) member B11): implicated via orthology, IEA based on DNAJB11 (Hsa)

Disease: polycystic kidney disease 6
An autosomal dominant polycystic kidney disease characterized by the development of multiple small renal cysts and progression to renal insufficiency or end-stage renal disease (ESRD) most often after the sixth decade that has material basis in heterozygous mutation in the DNAJB11 gene on chromosome 3q27.
Identifier: DOID:0060951
Synonyms: DNAJB11-RELATED CONDITION; PKD6; Polycystic Kidney Disease 6 with or without Polycystic Liver Disease
Parent terms: is a autosomal dominant polycystic kidney disease
